Gene list: Retinal cone dystrophy 1
Species: Homo sapiens
Database: Enrichr library Rare Diseases AutoRIF Gene Lists
Set type: genes associated with a disease
Resource: https://amp.pharm.mssm.edu/geneshot/

Genes (11):
- CNGA3 (cyclic nucleotide gated channel subunit alpha 3)
- GUCA1A (guanylate cyclase activator 1A)
- DIO3 (iodothyronine deiodinase 3)
- ERG (ETS transcription factor ERG)
- ATXN7 (ataxin 7)
- RPGR (retinitis pigmentosa GTPase regulator)
- GUCY2D (guanylate cyclase 2D, retinal)
- DIO2 (iodothyronine deiodinase 2)
- CNGB3 (cyclic nucleotide gated channel subunit beta 3)
- BEST1 (bestrophin 1)
- RP2 (RP2 activator of ARL3 GTPase)
